GO term: positive regulation of mesodermal cell differentiation
Species: Homo sapiens
Database: Gene Ontology annotations
Description: Any process that activates or increases the frequency, rate or extent of mesodermal cell differentiation.
Identifier: GO:1905772
Synonyms: positive regulation of mesoderm cell differentiation; up regulation of mesoderm cell differentiation; up regulation of mesodermal cell differentiation; up-regulation of mesoderm cell differentiation; up-regulation of mesodermal cell differentiation; upregulation of mesoderm cell differentiation
Parent terms: is a positive regulation of cell differentiation; is a regulation of mesodermal cell differentiation
Regulates: positively regulates mesodermal cell differentiation
Child terms with annotated genes: positive regulation of mesodermal cell fate specification (1)
Aspect: biological process
Evidence codes: IDA direct assay; IMP mutant phenotype

Genes annotated directly (3):
- GJA1 (gap junction protein alpha 1): involved in, IMP (occurs in embryonic stem cell) PMID:30599359
- MIR200C (microRNA 200c): involved in, IDA PMID:23765923
- MIR150 (microRNA 150): involved in, IDA PMID:23765923

Further genes annotated to more specific terms (1):
WNT3A
